Organism: Homo sapiens
Source: ChEA3, ENCODE ChIP-seq library
Content: genes bound by the factor in one ENCODE ChIP-seq experiment

Putative targets (1831):
ABCA17P, ABHD5, ABI3BP, ABLIM2, ABLIM3, ABR, ABRAXAS2, ABT1, ACAA2, ACBD5, ACO2, ACOT13, ACP6, ACTN1, ACTR6, ADAM17, ADAR, ADGRE5, ADGRL4, ADI1, ADIPOR1, ADIPOR2, AFF1, AFG1L, AFG2B,
AFG3L2, AFMID, AGBL5, AGFG1, AGK, AHI1, AK1, AK2, AK5, AKAP8L, AKR1A1, AKR7A3, ALDH6A1, ALDH7A1, ALDOA, ALG5, ALG8, ALS2, ANAPC11, ANAPC4, ANG, ANGEL1, ANGPT2, ANKEF1, ANKLE2,
ANKRD1, ANKRD13A, ANKRD16, ANKRD27, ANKRD39, ANKRD40, ANKRD46, ANKRD49, ANKS1A, ANO8, ANTKMT, ANXA4, AP2A2, AP4M1, AP5Z1, APAF1, APEX2, API5, APOLD1, APPL2, ARF5, ARFGAP1, ARFGEF2, ARFIP1, ARFIP2,
ARHGAP18, ARHGAP5-AS1, ARHGEF2, ARIH1, ARIH2, ARL4A, ARMCX2, ARMCX5, ARMCX6, ARPC4, ARSD, ART4, ASAH1, ASB3, ASB8, ASCC3, ASPSCR1, ATF5, ATF7IP2, ATG13, ATG16L2, ATG2B, ATG4B, ATG4C, ATL3,
ATN1, ATP13A2, ATP1A1-AS1, ATP23, ATP2A2, ATP5F1D, ATP5MG, ATP5PB, ATP6AP1, ATP6AP2, ATP6V0A2, ATP6V0B, ATP6V0D1, ATP6V1B2, ATP6V1C1, ATP6V1G1, ATP6V1H, ATXN7L1, ATXN7L2, AVEN, AVL9, B4GALT2, BAZ2A, BCAS4, BCKDK,
BCL2L1, BCLAF1, BCO1, BCOR, BDP1, BEX3, BEX4, BICRA, BIRC5, BIRC6, BNIP1, BOK, BOLA1, BOP1, BPGM, BRD3, BRD8, BRF2, BSDC1, BSG, BTBD2, BTBD9, BUB3, C1QBP, C2CD3,
C2CD4B, CA12, CA5B, CAB39, CABYR, CALCRL, CALM1, CALU, CAMK2G, CAND2, CAPN1, CAPN15, CARD8, CARD8-AS1, CARMIL1, CARS2, CASTOR1, CASTOR3P, CAT, CAV1, CBR1, CBX8, CC2D1A, CCDC117, CCDC126,
CCDC169, CCDC169-SOHLH2, CCDC22, CCDC28B, CCDC43, CCDC51, CCDC57, CCDC71, CCDC77, CCNJ, CCNK, CCNO, CCNT2, CCP110, CCPG1, CCT6B, CCZ1, CD47, CD68, CDC16, CDC37, CDC40, CDC42, CDC42SE1, CDC5L,
CDC6, CDC73, CDCA5, CDCA7, CDCA8, CDH5, CDK12, CDK5RAP1, CDK9, CDKAL1, CDKN2B, CDKN2B-AS1, CDR2, CENPBD1P, CENPL, CENPW, CEP104, CEP126, CEP135, CEP170B, CEP192, CEP290, CEP295, CEP44, CEP78,
CFL1, CHCHD6, CHD9, CHEK2, CHM, CHMP1A, CHMP2B, CHRAC1, CHSY1, CHUK, CIAO2B, CIDEB, CISD1, CKS1B, CLCN5, CLCN6, CLCN7, CLDN11, CLDN12, CLEC16A, CLK4, CLN3, CLNS1A, CLPB, CLPX,
CLTA, CLTC, CLU, CLYBL, CMAS, CMTM3, CMTR1, CNDP2, CNNM3, CNOT1, CNOT10, CNOT6, CNOT7, CNPY3, CNRIP1, CNST, COA4, COL5A1, COL8A1, COMMD3, COMMD3-BMI1, COMMD9, COMTD1, COP1, COPB1,
COPS2, COPS4, COPS6, COQ10B, COQ7, COQ9, COX11, COX16, COX20, COX5A, COX6A1, COX7A2, CPEB3, CPNE1, CPSF1, CRBN, CREB3, CRKL, CRLF3, CRY1, CS, CSF1, CSF2, CSK, CSNK1D,
CSNK1G3, CTBP2, CTC1, CTDP1, CTIF, CTNNB1, CUL1, CWC22, CWF19L1, CXCL2, CYB561A3, CYCS, CYP51A1, DAP, DARS2, DBNL, DCAF12L1, DCAF15, DCAF8, DCP1A, DCP1B, DCTN3, DCUN1D5, DDB1, DDHD2,
DDRGK1, DDX19A, DDX19B, DDX24, DDX39A, DDX47, DDX50, DDX59, DEF8, DENND6A, DERA, DET1, DGCR6L, DGCR8, DHODH, DHRS1, DHRS12, DHRS4L2, DHX37, DHX40, DIMT1, DIP2B, DIS3L, DISC1, DISP1,
DLGAP1-AS1, DLL4, DLST, DMTF1, DNAAF11, DNAI4, DNAJA2, DNAJB1, DNAJB6, DNAJC1, DNAJC24, DNAJC27, DNAJC27-AS1, DNAJC5, DNAJC7, DNAJC8, DNAL1, DNASE1L1, DNM1L, DNM1P46, DNMBP, DNMT3A, DOHH, DPAGT1, DPH1,
DPH3, DPM3, DPP3, DPP7, DPYSL3, DRC4, DRG1, DSTN, DTD1, DUS2, DUSP11, DUSP12, DUSP18, DUT, DYNC2I2, DYNLRB2, DYNLT3, E2F3, E4F1, EARS2, ECH1, EDA, EDC3, EED, EEF1AKMT1,
EEF1B2, EEF1D, EEF1G, EEF2KMT, EFHD2, EHD3, EHD4, EID1, EID2, EID2B, EIF2AK3, EIF2B3, EIF3I, EIF3K, EIF4A3, EIF4E2, EIF4EBP2, EIF4EBP3, EIF5B, EIPR1, ELAC1, ELF4, ELK3, ELL, ELOF1,
ELOVL3, ELOVL4, ELP2, ELP3, ENGASE, ENO2, ENOSF1, ENSA, ENTPD3-AS1, ENTPD5, ENTPD6, ENTR1, ENTREP3, EP400P1, EPC1, EPHA2, EPS15L1, ERAL1, ERBB3, ERCC6L2-AS1, ERF, ERGIC3, ERI3, ERLEC1, ERLIN2,
ERP44, ESPL1, ETFB, ETHE1, ETV3, EXOC8, EXOG, EXOSC6, EXOSC9, EZH1, F2R, F2RL2, FABP5, FAF2, FAHD2B, FAM110A, FAM110D, FAM120AOS, FAM120B, FAM124B, FAM13A, FAM156A, FAM162A, FAM174B, FAM43A,
FAM50A, FAM76B, FAM86B1, FAM86B2, FAM86EP, FAM86FP, FAM90A1, FAN1, FANCA, FANCD2, FANCF, FAR1, FASTK, FASTKD4, FBP1, FBXL12, FBXL5, FBXL6, FBXO15, FBXO21, FBXO32, FBXO4, FBXW2, FBXW5, FCF1,
FEM1A, FEM1B, FERMT2, FERMT3, FHIP1B, FHL3, FIGNL1, FIS1, FKBP15, FKBP1A, FKBP1A-SDCBP2, FKBP2, FKTN, FLCN, FLOT2, FNBP1L, FNBP4, FPGT, FPGT-TNNI3K, FRAT1, FSCN1, FSIP1, FSTL1, FTO, FUCA2,
FUT4, FYCO1, G2E3, GAB3, GABARAP, GABPB2, GABRE, GADD45B, GADD45GIP1, GAL3ST4, GALNT11, GALT, GARRE1, GATA3, GATAD1, GATD1, GBA1, GBE1, GCC1, GCLC, GDF15, GEMIN2, GEMIN8, GFM2, GFOD1,
GGNBP2, GGTA1P, GHDC, GINS3, GINS4, GK5, GLE1, GLI4, GLMN, GLRX3, GLTP, GLYCTK, GMEB1, GMFG, GNAL, GNGT2, GNPDA1, GOLGA3, GOLGA4, GOLPH3, GORASP1, GOSR1, GPATCH3, GPATCH4, GPS1,
GPS2, GRB2, GRK6, GRN, GRPEL2, GSEC, GSR, GSTP1, GSTT2B, GTF2A1, GTF2B, GTF2IRD2, GTPBP1, GTPBP10, GTSE1, GUK1, H1-1, H1-10, H1-10-AS1, H2AC12, H3-3B, H3C12, H3P6, H4C11, H4C16,
H4C4, HACD1, HARS1, HARS2, HASPIN, HAUS4, HAUS8, HBEGF, HCCS, HDAC8, HDDC3, HDX, HEATR5A, HEBP2, HECTD3, HELLS, HEMK1, HEXD, HGSNAT, HIBADH, HIC1, HINT1, HLA-E, HLF, HMGB3,
HMGCL, HMOX1, HMOX2, HNRNPK, HNRNPLL, HNRNPU, HNRNPUL1, HOMER1, HOOK2, HOXA9, HOXB6, HOXD8, HPDL, HPS3, HSD17B10, HSD17B4, HSD17B7, HSF2, HSPA14, HSPBAP1, HYCC2, ICAM2, IDE, IDS, IDUA,
IER3IP1, IFFO1, IFI35, IFNAR1, IFNGR1, IFT20, IGBP1, IGFBP7, IGHMBP2, IK, IKBKB, IL32, IMMP1L, IMP4, INO80D, INTS11, INTS12, INTS4, IPO7, IQCB1, IQCC, IRAK1, IRAK1BP1, IRAK3, IRF2,
ISOC2, ITGAV, ITGB3, ITGB3BP, ITPA, ITPR1, IVD, IWS1, JADE2, JMJD1C, JPT2, JRK, KANSL2, KANSL3, KAT2A, KAT2B, KAT6B, KAT7, KBTBD4, KBTBD8, KCNJ2-AS1, KCTD10, KCTD7, KCTD9, KDM2B,
KHDRBS3, KHNYN, KIAA2013, KIF15, KIF20A, KIF20B, KIF21A, KIF23, KIFBP, KLHDC4, KLHL20, KLHL21, KLHL4, KMT2E-AS1, KMT5B, KPNB1, KRABD5, KRR1, KRTCAP2, L3MBTL3, LACTB, LAMTOR1, LAPTM4A, LCLAT1, LCMT1,
LDLR, LENG9, LEPROTL1, LETM1, LGMN, LIG1, LIG4, LIN37, LIN54, LINC00460, LINC00921, LINC01530, LIPA, LIPT2, LMAN1, LMO1, LMTK2, LONP2, LRCH4, LRIG2, LRRC36, LRRC40, LRRC47, LRRC59, LRRIQ3,
LSM11, LSM7, LUC7L3, LYPLA2, LYPLAL1, LYSMD3, MAD1L1, MADD, MAF1, MAFF, MAGED1, MAGEF1, MAGEH1, MAGOHB, MALL, MANBAL, MAP1LC3B, MAP1S, MAP2K3, MAP3K13, MAP3K20, MAP3K4, MAP3K5, MAP4, MAP4K4,
MAP4K5, MAP7D1, MAPK1IP1L, MAPKAP1, MARCHF8, MARF1, MBD2, MBIP, MBNL2, MCAM, MCAT, MCM2, MCM5, MCRIP2, MCRS1, MCTS1, MCUB, MDM4, MECR, MED12L, MED14, MED15, MED16, MED18, MED21,
MED22, MED27, MED4, MED8, MEF2A, MEGF8, MEGF9, MEIS2, MELTF-AS1, MEPCE, METTL25B, METTL2A, METTL3, METTL4, METTL9, MFSD2A, MGA, MGST2, MIB2, MICALL1, MIDN, MIEN1, MIER1, MIIP, MIMS1,
MINDY4, MIPEP, MIR100HG, MIR126, MIR1292, MIR1538, MIR3124, MIR3175, MIR3178, MIR3655, MIR3917, MIR4435-1, MIR4435-2, MIR4442, MIR4449, MIR4674, MIR505, MIR564, MIR572, MIR611, MIRLET7I, MKKS, MLLT11, MLYCD, MMP2,
MMS22L, MNAT1, MND1, MNS1, MOB3A, MOGS, MOK, MON1A, MORC2-AS1, MORF4L1, MPI, MPV17, MRFAP1L1, MRM2, MRM3, MRPL10, MRPL13, MRPL15, MRPL19, MRPL21, MRPL24, MRPL28, MRPL33, MRPL35, MRPL37,
MRPL43, MRPL44, MRPL45, MRPL47, MRPL49, MRPL52, MRPL55, MRPL9, MRPS10, MRPS14, MRPS17, MRPS18A, MRPS24, MRPS26, MRPS28, MRPS33, MRPS34, MRPS6, MSH2, MSH6, MSMO1, MSRB2, MT1L, MTBP, MTCH1,
MTDH, MTERF3, MTHFD2, MTHFD2L, MTHFSD, MTIF3, MTOR, MTRF1, MTRR, MXD3, MXI1, MYBL2, MYCBP, MYH9, MYLIP, N4BP3, NAA15, NAA16, NAA20, NAA40, NAA50, NABP1, NADK2, NAE1, NAF1,
NAGPA, NANP, NAT9, NBEAL2, NBN, NBPF1, NCAPD2, NCAPH2, NCKAP1, NCLN, NCOA3, NCOR1, NCSTN, NDC80, NDOR1, NDUFA1, NDUFA10, NDUFA11, NDUFA12, NDUFA9, NDUFAB1, NDUFAF4, NDUFB10, NDUFB11, NDUFB6,
NDUFB7, NDUFB9, NDUFS4, NDUFV2, NEAT1, NECAP1, NECAP2, NEDD1, NEK2, NELFCD, NES, NETO2, NEU1, NF2, NFATC2, NFKB1, NFKBIB, NFKBIZ, NFYB, NGLY1, NHLRC1, NHLRC2, NIFK, NIPBL, NKAPL,
NKAPP1, NKTR, NLE1, NMNAT1, NOA1, NOAZFP, NOC2L, NOM1, NOP10, NOTCH2, NPAT, NPDC1, NPHP1, NPLOC4, NPRL3, NR1D1, NR1D2, NR2C1, NRARP, NRBP1, NRDC, NSDHL, NSMAF, NSMCE3, NSRP1,
NSUN5, NSUN6, NTAQ1, NTHL1, NTPCR, NUBPL, NUCB2, NUDT1, NUDT13, NUDT16L1, NUDT21, NUFIP1, NUP107, NUP35, NUP43, NUP54, NUS1, NVL, NYAP1, OFD1, OGDHL, OPA1, OPA3, OPTN, ORC3,
ORC5, ORC6, ORMDL2, ORMDL3, OSBP, OSBPL11, OSBPL1A, OSBPL5, OSBPL7, OSGEPL1, OTUB2, OVCA2, OXA1L, OXSM, OXSR1, PABPC4, PACC1, PAIP2, PAIP2B, PALS2, PANK4, PARG, PARS2, PARVA, PBK,
PBLD, PBX2, PCBD2, PCDHGA12, PCED1A, PCGF5, PCGF6, PCK2, PCNA-AS1, PCSK7, PCYOX1L, PDCD2L, PDCD5, PDCD7, PDE4A, PDE4DIP, PDF, PDIA5, PDLIM7, PDSS2, PEBP1, PEDS1, PEDS1-UBE2V1, PEF1, PER1,
PES1, PEX10, PEX13, PEX19, PEX26, PEX6, PEX7, PFDN4, PFKP, PFN1, PFN4, PHAX, PHETA2, PHF14, PHF21A, PHF5A, PHLDA3, PHRF1, PHYKPL, PI4K2B, PIEZO1, PIGC, PIGG, PIGL, PIGV,
PITPNA, PKIG, PKN3, PLAT, PLAUR, PLEKHF2, PLK2, PLPP5, PLPP6, PLVAP, PNN, PNPLA7, POC5, POFUT1, POFUT2, POGLUT1, POGZ, POLE, POLG2, POLK, POLL, POLR1D, POLR1E, POLR1F, POLR1H,
POLR2C, POLR2H, POLR2J3, POLR3A, POLR3K, POM121C, POMT1, PON2, POP1, POP4, POP5, POR, POT1, PPCDC, PPCS, PPDPF, PPIB, PPIE, PPIF, PPIL4, PPME1, PPOX, PPP1R13L, PPP1R37, PPP1R8,
PPP2CB, PPP2R3C, PPP2R5A, PPP2R5B, PPP2R5E, PPP3CC, PPP3R1, PPP6C, PRADC1, PRDX2, PRECSIT, PRICKLE1, PRIM2, PRKAB2, PRKAG1, PRKCI, PRKDC, PROCR, PRORSD1P, PRPF3, PRPF38A, PRPF4, PRR11, PRRC1, PSD3,
PSMA3, PSMA3-AS1, PSMA5, PSMB1, PSMC5, PSMD3, PSMD4, PSMD6, PSME1, PSME2, PTBP2, PTDSS2, PTGR1, PTGR2, PTK2B, PTOV1, PTPN13, PTRHD1, PUM3, PUS1, PVT1, PWWP2A, PYROXD2, QDPR, QTMAN,
QTRT2, RAB11A, RAB11B, RAB12, RAB13, RAB1A, RAB21, RAB23, RAB24, RABEP1, RABEPK, RABGAP1L, RABGEF1, RABGGTA, RAC1, RAC2, RAD18, RAD51C, RAD54L, RAF1, RAI1, RAI14, RALGAPA1, RANBP17, RANBP6,
RANGAP1, RAPGEF3, RARS1, RB1CC1, RBAK, RBL2, RBM10, RBM12, RBM12B, RBM15, RBM19, RBM23, RBM43, RBM6, RBSN, RCC2, RCCD1, RCE1, RDH14, RECQL4, REEP4, RETREG3, REXO2, RFC1, RFC2,
RFC5, RFK, RFPL3, RFT1, RFWD3, RFXANK, RGL2, RGS17, RGS9, RHOT2, RIC8A, RING1, RIOK1, RMDN3, RMI2, RND1, RNF113A, RNF115, RNF123, RNF126, RNF141, RNF145, RNF216, RNF31, RNF40,
RNF41, RNFT2, RNPEP, RNU6ATAC, ROMO1, RPA2, RPAP2, RPAP3, RPF2, RPIA, RPL21, RPL21P28, RPL22, RPL23AP53, RPL23AP7, RPL3, RPN1, RPPH1, RPS21, RPS28, RPS6KB1, RPS6KB2, RPS6KC1, RPS9, RPUSD2,
RPUSD3, RPUSD4, RRP15, RRS1, RSAD1, RSU1, RTTN, RUSC1, RUVBL2, S100A11, S100PBP, SAAL1, SAFB2, SAMD14, SAMD5, SAP18, SARS1, SCAF8, SCAMP3, SCARF1, SCARNA13, SCCPDH, SCFD2, SCO1, SCO2,
SDAD1, SDC4, SDF4, SEC11A, SEC22A, SEC23IP, SEC61A1, SECISBP2, SECISBP2L, SEL1L, SELENOK, SELENOS, SEM1, SEMA6A, SEMA6B, SEMA7A, SENP2, SENP5, SEPHS1, SEPTIN10, SEPTIN7P2, SERGEF, SETD6, SF3A1, SF3A3,
SF3B5, SFPQ, SGCB, SGMS1, SGSM3, SH3BGR, SH3GL3, SHCBP1, SHQ1, SIKE1, SIN3B, SIPA1, SIPA1L3, SIRAL1, SIRT5, SIRT7, SIVA1, SIX1, SKIC8, SLC16A3, SLC19A1, SLC19A2, SLC25A12, SLC25A13, SLC25A16,
SLC25A20, SLC25A38, SLC27A4, SLC30A5, SLC30A9, SLC31A2, SLC35A2, SLC35A3, SLC35E3, SLC35E4, SLC35H1, SLC36A1, SLC38A10, SLC38A7, SLC39A11, SLC3A2, SLC60A2, SLC66A1, SLC6A15, SLC7A5, SLC9A5, SLIRP, SLTM, SLX9, SMAD3,
SMAD5, SMARCAD1, SMARCD1, SMC2, SMG5, SMG9, SMIM26, SMPD1, SMS, SMTN, SNAPC3, SNAPC5, SNHG6, SNORA17A, SNORA21, SNORA57, SNORD12C, SNRPB2, SNW1, SNX15, SORBS1, SP1, SP100, SPA17, SPAG5,
SPAST, SPATA13, SPATA20, SPEF1, SPHK1, SPHK2, SPIN2B, SPIN4, SPNS3, SPOCK1, SPPL2A, SPRYD3, SPRYD4, SPSB2, SPTY2D1, SREK1IP1, SRFBP1, SRP19, SRPRA, SRSF11, SRSF5, SS18L1, SSBP2, STARD10, STK11IP,
STK16, STMN1, STOML2, STRAP, STRN3, STX12, STX18, STXBP3, SUCLG1, SUGP1, SUMO1, SUMO2, SUPT4H1, SUPT6H, SUV39H1, SUZ12, SWAP70, SWSAP1, SYMPK, SYNJ1, SYNRG, SYP, SYS1-DBNDD2, SYTL2, TADA3,
TAF11, TAF13, TAF1A, TAF1D, TAF2, TAL1, TANGO6, TAPBPL, TARS1, TATDN1, TATDN3, TAX1BP3, TBC1D15, TBC1D25, TBC1D30, TBC1D9B, TBCA, TBCD, TBK1, TCEANC, TCP1, TCP11L1, TDG, TDP1, TEAD1,
TECPR2, TERF2, TEX10, TEX264, TFAM, TFB1M, TFIP11, TGFB1, TGFB1I1, TGFBR2, THADA, THAP11, THAP4, THOC1, THOC2, THUMPD3, TIAL1, TIFA, TIMCC, TIMELESS, TIMM10B, TJAP1, TKFC, TM4SF1, TM6SF1,
TM7SF2, TM9SF3, TMCO1, TMCO6, TMED7, TMED7-TICAM2, TMEM101, TMEM102, TMEM106B, TMEM109, TMEM11, TMEM116, TMEM120B, TMEM123, TMEM126B, TMEM128, TMEM131, TMEM132A, TMEM143, TMEM147, TMEM14A, TMEM177, TMEM198B, TMEM205, TMEM208,
TMEM219, TMEM33, TMEM39B, TMEM42, TMEM45A, TMEM59, TMEM65, TMEM67, TMEM87A, TMEM97, TMOD3, TMPO, TMSB15B, TMSB4X, TMUB1, TMX3, TNFRSF1A, TNFRSF21, TNPO2, TOMM34, TOMM40, TOMM70, TOP2A, TOR1AIP1, TOR3A,
TP53I3, TP53TG1, TPD52L2, TPI1P2, TPK1, TPP2, TRA2A, TRABD, TRAF3, TRAF4, TRAF5, TRAF6, TRAFD1, TRAM1, TRAPPC1, TRAPPC11, TRAPPC2L, TRAPPC6B, TRAPPC8, TRIM13, TRIM73, TRIM74, TRIM8, TRIP4, TRIT1,
TRMT1, TRMT112, TRMT13, TRMT6, TRMT61A, TRMT61B, TRNAU1AP, TRUB1, TSC1, TSC22D3, TSC22D4, TSEN34, TSFM, TSG101, TSLIG3B, TSLIG3C, TSN, TSPYL2, TSPYL4, TTC1, TTC17, TTC4, TTC8, TTLL11, TTPAL,
TTYH2, TUBB2A, TUBE1, TUFM, TVP23B, TXLNG, TXNL1, TXNRD1, TYW2, U2AF1, UBA3, UBA6-DT, UBAP1, UBC, UBE2D1, UBE2D2, UBE2J1, UBE2K, UBE2L6, UBE2T, UBE3C, UBE3D, UBE4A, UBL3, UBL7,
UBQLN2, UBR1, UCHL3, UCHL5, UFM1, UFSP2, UNC13B, UNC79, UPF1, UPF2, UPRT, UQCR10, UQCRC2, URB1, URB2, URGCP, URGCP-MRPS24, USP15, USP21, USP24, USP35, USP46, USP48, USP8, UTP15,
UTP23, UTP25, UTP6, VAMP3, VAMP4, VASP, VCPIP1, VCPKMT, VDAC3, VMA12, VPS13B, VPS25, VPS26A, VPS37A, VPS37C, VPS4B, VPS50, VPS8, VRK1, VWA8, WASHC2C, WASHC5, WDPCP, WDR18, WDR19,
WDR20, WDR27, WDR31, WDR35, WDR43, WDR53, WDR59, WDR6, WDR89, WLS, WRAP53, WWP1, WWTR1-AS1, XAGE2, XKR8, XPNPEP1, XRCC2, XRRA1, XTBD1, XYLB, YAE1, YAF2, YDJC, YEATS4, YIF1A,
YIPF2, YLPM1, YOD1, YTHDF3, ZBED11, ZBED8L, ZBTB3, ZBTB33, ZC3H11A, ZC3H18, ZC3H7A, ZC3H7B, ZCCHC7, ZCCHC9, ZEB1-AS1, ZFP1, ZFP14, ZFP62, ZFP82, ZFYVE1, ZFYVE19, ZKSCAN1, ZKSCAN2, ZKSCAN5, ZMAT1,
ZMAT3, ZNF12, ZNF121, ZNF124, ZNF132, ZNF14, ZNF141, ZNF181, ZNF184, ZNF200, ZNF205, ZNF233, ZNF234, ZNF26, ZNF271P, ZNF300, ZNF300P1, ZNF337, ZNF35, ZNF354B, ZNF37A, ZNF397, ZNF414, ZNF425, ZNF444,
ZNF445, ZNF502, ZNF524, ZNF526, ZNF540, ZNF543, ZNF551, ZNF559-ZNF177, ZNF564, ZNF568, ZNF573, ZNF576, ZNF580, ZNF583, ZNF586, ZNF587, ZNF596, ZNF600, ZNF605, ZNF614, ZNF622, ZNF627, ZNF628, ZNF649, ZNF668,
ZNF669, ZNF674, ZNF696, ZNF71, ZNF746, ZNF770, ZNF773, ZNF776, ZNF778, ZNF783, ZNF785, ZNF789, ZNF79, ZNF791, ZNF829, ZNF830, ZNF880, ZNF92, ZNG1A, ZNHIT3, ZNHIT6, ZNRF2, ZPR1, ZSCAN23, ZSCAN9,
ZSWIM7, ZUP1, ZW10, ZWILCH, ZXDC, ZYX

Experiment (factor, cell type, genome): MYC ENDOTHELIALCELLOFUMBILICALVEIN HG19
